# abnormal hair follicle development

Organism: Mus musculus (genes given as human orthologs)
Source: Harmonizome dataset MPO Gene-Phenotype Associations
Set type: phenotype
Association: gene-phenotype associations from phenotyping studies of knockout mice
Measurement: association by various assays depending on phenotype

any anomaly in the development of the epidermis from which the hair shaft develops (Mammalian Phenotype Ontology, MP_0003704)

Genes (43):
- IGF1 (insulin like growth factor 1)
- RAF1 (Raf-1 proto-oncogene, serine/threonine kinase)
- FGFR2 (fibroblast growth factor receptor 2)
- EN1 (engrailed homeobox 1)
- TRAF6 (TNF receptor associated factor 6)
- TP63 (tumor protein p63)
- RUNX2 (RUNX family transcription factor 2)
- PKP3 (plakophilin 3)
- TMEM79 (transmembrane protein 79)
- PPARD (peroxisome proliferator activated receptor delta)
- FOXN1 (forkhead box N1)
- SAV1 (salvador family WW domain containing protein 1)
- ADAM17 (ADAM metallopeptidase domain 17)
- ASS1 (argininosuccinate synthase 1)
- CYP26B1 (cytochrome P450 family 26 subfamily B member 1)
- MIR205 (microRNA 205)
- EDAR (ectodysplasin A receptor)
- VDR (vitamin D receptor)
- EDA (ectodysplasin A)
- SCD (stearoyl-CoA desaturase)
- LRP4 (LDL receptor related protein 4)
- EDARADD (EDAR associated via death domain)
- GAB1 (GRB2 associated binding protein 1)
- RYR1 (ryanodine receptor 1)
- C8orf44-SGK3 (C8orf44-SGK3 readthrough)
- LEF1 (lymphoid enhancer binding factor 1)
- SHH (sonic hedgehog signaling molecule)
- PRSS8 (serine protease 8)
- MPZL3 (myelin protein zero like 3)
- KSR1 (kinase suppressor of ras 1)
- PYGO2 (pygopus family PHD finger 2)
- CHUK (component of inhibitor of nuclear factor kappa B kinase complex)
- LHX2 (LIM homeobox 2)
- CTSV (cathepsin V)
- TAL1 (TAL bHLH transcription factor 1, erythroid differentiation factor)
- CTNNB1 (catenin beta 1)
- EGFR (epidermal growth factor receptor)
- ST14 (ST14 transmembrane serine protease matriptase)
- AKT1 (AKT serine/threonine kinase 1)
- ITPA (inosine triphosphatase)
- TGFA (transforming growth factor alpha)
- ZDHHC21 (zDHHC palmitoyltransferase 21)
- NOG (noggin)

Link: http://www.informatics.jax.org/searches/Phat.cgi?id=MP:0003704
